# Progressive myoclonic epilepsy type 3 ORPHA:263516

Organism: Homo sapiens
Source: Enrichr library Orphanet Augmented 2021
Set type: genes associated with a disease
Resource: http://www.orphadata.org/

Genes (101):
- ADCY10P1 (ADCY10 pseudogene 1)
- ADD1 (adducin 1)
- AGPAT4 (1-acylglycerol-3-phosphate O-acyltransferase 4)
- AP000347
- APBB1 (amyloid beta precursor protein binding family B member 1)
- ARL10 (ARF like GTPase 10)
- ATP6V1B2 (ATPase H+ transporting V1 subunit B2)
- ATP6V1G2 (ATPase H+ transporting V1 subunit G2)
- C3orf18 (chromosome 3 open reading frame 18)
- CDS2 (CDP-diacylglycerol synthase 2)
- CELF6 (CUGBP Elav-like family member 6)
- CLCN6 (Cl-/H+ antiporter 6)
- CROCCP3 (CROCC pseudogene 3)
- DENND5A (DENN domain containing 5A)
- DLG4 (discs large MAGUK scaffold protein 4)
- DMTF1 (cyclin D binding myb like transcription factor 1)
- ELMO2 (engulfment and cell motility 2)
- ENO2 (enolase 2)
- ENTPD4 (ectonucleoside triphosphate diphosphohydrolase 4)
- EZH1 (enhancer of zeste 1 polycomb repressive complex 2 subunit)
- FAM168A (family with sequence similarity 168 member A)
- FAM219B (family with sequence similarity 219 member B)
- FMNL3 (formin like 3)
- FXYD7 (FXYD domain containing ion transport regulator 7)
- FYN (FYN proto-oncogene, Src family tyrosine kinase)
- GABBR1 (gamma-aminobutyric acid type B receptor subunit 1)
- GDI1 (GDP dissociation inhibitor 1)
- GNG2 (G protein subunit gamma 2)
- GPRASP1 (G protein-coupled receptor associated sorting protein 1)
- HPCAL4 (hippocalcin like 4)
- IDS (iduronate 2-sulfatase)
- IFFO1 (intermediate filament family orphan 1)
- INPP4A (inositol polyphosphate-4-phosphatase type I A)
- IQSEC1 (IQ motif and Sec7 domain ArfGEF 1)
- JAKMIP2 (janus kinase and microtubule interacting protein 2)
- KCNA2 (potassium voltage-gated channel subfamily A member 2)
- KCNIP2 (potassium voltage-gated channel interacting protein 2)
- KCTD7 (potassium channel tetramerization domain containing 7)
- KIDINS220 (kinase D interacting substrate 220)
- LIX1L (limb and CNS expressed 1 like)
- LMBR1L (limb development membrane protein 1 like)
- LRRN3 (leucine rich repeat neuronal 3)
- MAP3K12 (mitogen-activated protein kinase kinase kinase 12)
- MARCHF8 (membrane associated ring-CH-type finger 8)
- MECP2 (methyl-CpG binding protein 2)
- MLLT11 (MLLT11 transcription factor 7 cofactor)
- NAPB (NSF attachment protein beta)
- NICN1 (nicolin 1, tubulin polyglutamylase complex subunit)
- NISCH (nischarin)
- NLGN3 (neuroligin 3)
- NLRP1 (NLR family pyrin domain containing 1)
- NTNG2 (netrin G2)
- NXPE3 (neurexophilin and PC-esterase domain family member 3)
- PHF1 (PHD finger protein 1)
- PHF21A (PHD finger protein 21A)
- PIANP (PILR alpha associated neural protein)
- PIP4K2B (phosphatidylinositol-5-phosphate 4-kinase type 2 beta)
- PKMP3 (pyruvate kinase M1/2 pseudogene 3)
- PLCL1 (phospholipase C like 1 (inactive))
- PLEKHM3 (pleckstrin homology domain containing M3)
- PNMA3 (PNMA family member 3)
- POU6F1 (POU class 6 homeobox 1)
- PPP1R3E (protein phosphatase 1 regulatory subunit 3E)
- PPP1R3F (protein phosphatase 1 regulatory subunit 3F)
- PRMT2 (protein arginine methyltransferase 2)
- RBM5 (RNA binding motif protein 5)
- RNF146 (ring finger protein 146)
- RNF157 (ring finger protein 157)
- SARM1 (sterile alpha and TIR motif containing 1)
- SEC31B (SEC31 homolog B, COPII component)
- SGTB (small glutamine rich tetratricopeptide repeat co-chaperone beta)
- SLC26A11 (solute carrier family 26 member 11)
- SLC35E2B (solute carrier family 35 member E2B)
- SMARCD3 (SWI/SNF related BAF chromatin remodeling complex subunit D3)
- SNN (stannin)
- SNPH (syntaphilin)
- ST3GAL2 (ST3 beta-galactoside alpha-2,3-sialyltransferase 2)
- ST3GAL5 (ST3 beta-galactoside alpha-2,3-sialyltransferase 5)
- STARD9 (StAR related lipid transfer domain containing 9)
- STX1B (syntaxin 1B)
- SYNJ1 (synaptojanin 1)
- SYNRG (synergin gamma)
- SYT11 (synaptotagmin 11)
- TECPR1 (tectonin beta-propeller repeat containing 1)
- TMEM169 (transmembrane protein 169)
- TMOD2 (tropomodulin 2)
- TRIM52 (tripartite motif containing 52)
- TTYH2 (tweety family member 2)
- UBAP1L (ubiquitin associated protein 1 like)
- VAMP1 (vesicle associated membrane protein 1)
- VAMP2 (vesicle associated membrane protein 2)
- VPS39 (VPS39 subunit of HOPS complex)
- WDR82 (WD repeat domain 82)
- YPEL1 (yippee like 1)
- YPEL4 (yippee like 4)
- ZCCHC18 (zinc finger CCHC-type containing 18)
- ZDHHC17 (zDHHC palmitoyltransferase 17)
- ZNF540 (zinc finger protein 540)
- ZNF641 (zinc finger protein 641)
- ZNF767P (zinc finger family member 767, pseudogene)
- ZNF862 (zinc finger protein 862)
